Organism: Macaca mulatta
Source: Gene Ontology annotations
Aspect: biological process
Evidence codes: IBA biological aspect of ancestor; IEA electronic annotation

Genes annotated directly (2):
- DEFB136 (defensin beta 136): involved in, IBA; IEA
- IL33 (interleukin 33): involved in, IBA; IEA

Genes annotated directly: involved in, IEA (10):
- EPX (eosinophil peroxidase)
- UMOD (uromodulin)
- RASGRP4 (RAS guanyl releasing protein 4)
- STING1 (stimulator of interferon response cGAMP interactor 1)
- TLR2 (toll like receptor 2)
- NOD2 (nucleotide binding oligomerization domain containing 2)
- TFEB (transcription factor EB)
- NFKB1 (nuclear factor kappa B subunit 1)
- SLC15A2 (solute carrier family 15 member 2)
- TLR6 (toll like receptor 6)

GO term: antibacterial innate immune response
An defense response against a bacteria mediated through an innate immune response. An innate immune response is mediated by germline encoded components that directly recognize components of potential pathogens.
Identifier: GO:0140367
Parent terms: is a defense response to bacterium; is a innate immune response
